GO term: synaptonemal complex assembly
Species: Arabidopsis thaliana
Database: Gene Ontology annotations
Description: The cell cycle process in which the synaptonemal complex is formed. This is a structure that holds paired chromosomes together during prophase I of meiosis and that promotes genetic recombination.
Identifier: GO:0007130
Synonyms: synaptonemal complex formation
Parent terms: is a cellular component assembly; is a chromosome organization involved in meiotic cell cycle; is a synaptonemal complex organization; part of homologous chromosome pairing at meiosis
Child terms with annotated genes: lateral element assembly (1)
Aspect: biological process
Evidence codes: IBA biological aspect of ancestor; IGI genetic interaction; IMP mutant phenotype; ISS sequence or structural similarity; TAS traceable author statement

Genes annotated directly (6):
- ASY1 (DNA-binding HORMA family protein): acts upstream of or within, ISS PMID:10855496 | involved in, IBA
- AT4G24710 (pachytene checkpoint-like protein): acts upstream of or within, IMP PMID:26182244
- AT1G33500 (tropomyosin): involved in, IGI with ZYP1a, ZYP1b, AT1G33500, AT3G28370 PMID:37973938
- ASY2 (DNA-binding HORMA family protein): acts upstream of or within, TAS PMID:10855496
- AT4G18490 (uncharacterized protein): involved in, IMP PMID:41254312
- AT3G28370 (spindle assembly checkpoint component): involved in, IGI with ZYP1a, ZYP1b, AT1G33500, AT3G28370 PMID:37973938

Further genes annotated to more specific terms (1):
ZYP1a
